# WP_BIOSYNTHESIS_AND_TURNOVER_OF_1_DEOXY_SPHINGOID_BASES

Organism: Homo sapiens
Source: MSigDB 2026.2.Hs, WikiPathways

Biosynthesis and turnover of 1 deoxy sphingoid bases

Members (8):
- SPTLC2 (serine palmitoyltransferase long chain base subunit 2)
- SGPP2 (sphingosine-1-phosphate phosphatase 2)
- SPHK1 (sphingosine kinase 1)
- SGPP1 (sphingosine-1-phosphate phosphatase 1)
- SPHK2 (sphingosine kinase 2)
- KDSR (3-ketodihydrosphingosine reductase)
- SPTLC1 (serine palmitoyltransferase long chain base subunit 1)
- ASAH1 (N-acylsphingosine amidohydrolase 1)

Exact source: WP5179
